Organism: Mus musculus
Source: MSigDB 2026.2.Mm, BioCarta pathways

Members (24):
- Gnaq (guanine nucleotide binding protein, alpha q polypeptide)
- Prkar2b (protein kinase, cAMP dependent regulatory, type II beta)
- Prkacb (protein kinase, cAMP dependent, catalytic, beta)
- Nfkb1 (nuclear factor of kappa light polypeptide gene enhancer in B cells 1, p105)
- Chuk (conserved helix-loop-helix ubiquitous kinase)
- Myc (Myc proto-oncogene, bHLH transcription factor)
- Prkar1b (protein kinase, cAMP dependent regulatory, type I beta)
- Rela (Rela proto-oncogene, NFKB subunit)
- Egr2 (early growth response 2)
- Vip (vasoactive intestinal polypeptide)
- Calm1 (calmodulin 1)
- Nfkbia (nuclear factor of kappa light polypeptide gene enhancer in B cells inhibitor, alpha)
- Map3k1 (mitogen-activated protein kinase kinase kinase 1)
- Ppp3cb (protein phosphatase 3, catalytic subunit, beta isoform)
- Ppp3cc (protein phosphatase 3, catalytic subunit, gamma isoform)
- Calm3 (calmodulin 3)
- Prkar2a (protein kinase, cAMP dependent regulatory, type II alpha)
- Ppp3ca (protein phosphatase 3, catalytic subunit, alpha isoform)
- Vipr2 (vasoactive intestinal peptide receptor 2)
- Nfatc2 (nuclear factor of activated T cells, cytoplasmic, calcineurin dependent 2)
- Egr3 (early growth response 3)
- Prkar1a (protein kinase, cAMP dependent regulatory, type I, alpha)
- Nfatc1 (nuclear factor of activated T cells, cytoplasmic, calcineurin dependent 1)
- Plcg1 (phospholipase C, gamma 1)

Gene set: BIOCARTA_VIP_PATHWAY
Neuropeptides VIP and PACAP inhibit the apoptosis of activated T cells. Vasoactive intestinal peptide (VIP) and the structurally related pituitary adenylate cyclase-activating polypeptide (PACAP), two neuropeptides present in the lymphoid microenvironment, elicit a broad spectrum of biological functions, including the modulation of innate and adaptive immunity. Another important immunoregulatory function of VIP and PACAP is their inhibition effect on AICD in T cells. They inhibit the TCR-stimulated FasL expression and apoptosis of T cell through specific receptors and induction of intracellular cAMP. VIP down-regulate c-Myc synthesis, the NF-AT-dependent Egr2 and Egr3 expression, the NF-AT and NF-kB.
